Waardenburg syndrome
Homo sapiens, Enrichr library Rare Diseases AutoRIF ARCHS4 Predictions

Set type: genes associated with a disease
Resource: https://amp.pharm.mssm.edu/geneshot/

Genes (200):
ABL1, ACIN1, ACTN4, AKT1, ANAPC2, ANKRD52, AP3D1, APH1A, ARFGAP1, ARHGAP35, ARHGEF11, ARHGEF17, ATN1, ATP1A1, ATRN, ATXN2L, ATXN7L3, BAG6, BCAR1, BLTP2, BTBD2, CABLES1, CARM1, CCAR2, CD81,
CDC42BPB, CDK2, CENPB, CEP170B, CERS2, CHD4, CHERP, CHPF, CIC, CLCN7, CLPTM1, CLUH, CMTR1, CNOT12, CNOT3, COL18A1, CPSF1, CPSF7, DAB2IP, DAG1, DNM2, DOT1L, DVL3, EEF2, EIF4G1,
ERF, EXOC7, FAM168B, FBRS, FBXL19, FKBP10, GAA, GAK, GALNT2, GANAB, GATAD2A, GBF1, GCN1, GNB1, GNB2, GPR107, GRINA, GTF3C1, HCFC1, HDLBP, HMGXB3, HNRNPL, HNRNPUL1, HTT, HUWE1,
ILF3, INCENP, INF2, INPPL1, INTS1, KDELR1, KDM5C, KHSRP, LAMB2, LRP5, LSS, LZTS2, MAZ, MCM3AP, MEGF8, MGAT4B, MGRN1, MINK1, MLANA, MLLT1, MOGS, MPRIP, MTCL2, NACC1, NAGLU,
NCKAP5L, NCOR2, NDST1, NELFB, NEURL4, NFE2L1, NOMO1, NOP9, NPLOC4, NUCB1, NUMA1, P4HB, PBX2, PCNX3, PHRF1, PKD1P1, PLCG1, PLEKHM2, PLOD3, PLXNA1, PLXNB2, PMEL, POLR2A, POM121, POR,
PPP1R12C, PPP6R2, PRKCSH, PRPF8, PRR12, PRRC2A, PRRC2B, PTBP1, PTMS, PTPN23, PTTG1IP, RAI1, REPIN1, REXO1, RP11-958N24.1, RPTOR, RRBP1, RUSF1, SBF1, SCAF1, SCRIB, SDF4, SEC16A, SEC61A1, SELENON,
SEPTIN9, SETD1A, SF1, SKI, SLC12A4, SLC38A10, SLC39A7, SLC4A2, SMARCD1, SMG5, SNRNP70, SORT1, SOX10, SRCAP, SREBF2, SRRM2, ST3GAL4, STRN4, SUPT6H, SYMPK, SZRD1, TAOK2, TBC1D16, TBC1D9B, TEKTIP1,
TM9SF4, TMEM184B, TMEM259, TMEM63B, TNPO2, TNRC18, TRAF7, TRRAP, TTYH3, TYR, U2AF2, UBA1, UBR4, UPF1, USP19, USP5, VAT1, VAV2, WDR81, ZC3H7B, ZDHHC5, ZMIZ2, ZNF316, ZNF865, ZSWIM8
